Organism: Drosophila melanogaster
Source: TFLink, small-scale evidence

Targets (21):
- BomS2 (Bomanin Short 2): electrophoretic mobility shift assay [REDfly]; PMID 17660749, 20965965
- DptA (Diptericin A): electrophoretic mobility shift assay [REDfly]; PMID 17660749, 20965965
- CecA1 (Cecropin A1): electrophoretic mobility shift assay [REDfly]; PMID 20965965, 8345514
- BomBc3 (Bomanin Bicipital 3): electrophoretic mobility shift assay [REDfly]; PMID 17660749, 20965965
- nec (necrotic): electrophoretic mobility shift assay [REDfly]; PMID 17660749, 20965965; electrophoretic mobility shift assay [REDfly]; PMID 17660749, 20965965
- BomS1 (Bomanin Short 1): electrophoretic mobility shift assay [REDfly]; PMID 17660749, 20965965
- -: electrophoretic mobility shift assay [REDfly]; PMID 17660749, 20965965
- Def (Defensin): electrophoretic mobility shift assay [REDfly]; PMID 20965965, 10409696
- zen (zerknullt): electrophoretic mobility shift assay [REDfly]; PMID 20965965, 8242747
- Bbd (Bombardier): electrophoretic mobility shift assay [REDfly]; PMID 17660749, 20965965; electrophoretic mobility shift assay [REDfly]; PMID 17660749, 20965965; electrophoretic mobility shift assay [REDfly]; PMID 17660749, 20965965
- GNBP-like3 (GNBP-like 3): electrophoretic mobility shift assay [REDfly]; PMID 17660749, 20965965
- CG16772 (uncharacterized protein): electrophoretic mobility shift assay [REDfly]; PMID 17660749, 20965965
- BomT3 (Bomanin Tailed 3): electrophoretic mobility shift assay [REDfly]; PMID 17660749, 20965965
- Drs (Drosomycin): electrophoretic mobility shift assay [REDfly]; PMID 17660749, 10409696, 20965965
- Mtk (Metchnikowin): electrophoretic mobility shift assay [REDfly]; PMID 17660749, 20965965
- CG4757 (uncharacterized protein): electrophoretic mobility shift assay [REDfly]; PMID 17660749, 20965965
- BomBc1 (Bomanin Bicipital 1): electrophoretic mobility shift assay [REDfly]; PMID 17660749, 20965965
- SPE (Spatzle-Processing Enzyme): electrophoretic mobility shift assay [REDfly]; PMID 17660749, 20965965
- AttA (Attacin-A): electrophoretic mobility shift assay [REDfly]; PMID 17660749, 20965965
- CG11841 (uncharacterized protein): electrophoretic mobility shift assay [REDfly]; PMID 17660749, 20965965
- Ser7 (Ser7): electrophoretic mobility shift assay [REDfly]; PMID 17660749, 20965965

Transcription factor: Dif (Dorsal-related immunity factor)
